Organism: Saccharomyces cerevisiae S288C
Source: Gene Ontology annotations
Aspect: biological process
Evidence codes: IDA direct assay; IEA electronic annotation; IGI genetic interaction; IMP mutant phenotype

Genes annotated directly (7):
- HYP2 (translation elongation factor eIF-5A): involved in, IGI with EFT2 PMID:19338753; IMP PMID:19338753; IDA PMID:19424157; IGI with ANB1 PMID:19424157; 3 more
- RPP2A (ribosomal protein P2 RPP2A): involved in, IEA
- YEF3 (translation elongation factor EF-3): involved in, IDA PMID:36948349; IEA
- HEF3 (translation elongation factor EF-3): involved in, IMP PMID:33260587; IEA
- ANB1 (translation elongation factor eIF-5A): involved in, IGI with HYP2 PMID:19424157; IEA
- LSO2 (Lso2p): involved in, IMP (part of cellular response to nutrient) PMID:30208026
- RPP2B (ribosomal protein P2 RPP2B): involved in, IEA

Further genes annotated to more specific terms (19):
ASC1, RQT4, ITT1, HBS1, CDC48, RKR1, VMS1, RQC2, SLH1, NPL4, CUE3, UFD1, HEL2, GCN1, DOM34, UBC4, CUE2, MBF1, RQC1

GO term: cytoplasmic translational elongation
The successive addition of amino acid residues to a nascent polypeptide chain during protein biosynthesis in the cytoplasm.
Identifier: GO:0002182
Parent terms: is a translational elongation; part of cytoplasmic translation
Child terms with annotated genes: rescue of stalled cytosolic ribosome (20); cytoplasmic translational elongation through polyproline stretches (1); CAT tailing (2)
